# regulation of plasma membrane bounded cell projection organization

Organism: Danio rerio
Source: Gene Ontology annotations
Aspect: biological process
Evidence codes: IEA electronic annotation

Any process that modulates the frequency, rate or extent of a process involved in the formation, arrangement of constituent parts, or disassembly of plasma membrane bounded cell projections.

Genes annotated directly (2):
- fat3a (FAT atypical cadherin 3a): involved in, IEA
- nrp1a (neuropilin 1a): involved in, IEA

Further genes annotated to more specific terms (134):
- bicdl1 (BICD family like cargo adaptor 1)
- pacsin1a (protein kinase C and casein kinase substrate in neurons 1a)
- ndel1a (nudE neurodevelopment protein 1-like 1a)
- arhgap35a (Rho GTPase activating protein 35a)
- tenm4 (teneurin transmembrane protein 4)
- col15a1b (collagen, type XV, alpha 1b)
- mcm2 (minichromosome maintenance complex component 2)
- shtn1 (shootin 1)
- syne1a (spectrin repeat containing, nuclear envelope 1a)
- ephb3a (eph receptor B3a)
- tapt1a (transmembrane anterior posterior transformation 1a)
- jupa (junction plakoglobin a)
- tmem216 (transmembrane protein 216)
- pacsin1b (protein kinase C and casein kinase substrate in neurons 1b)
- eps8l1b (EPS8 signaling adaptor L1b)
- cntf (ciliary neurotrophic factor)
- nsmfb (NMDA receptor synaptonuclear signaling and neuronal migration factor b)
- dpysl2b (dihydropyrimidinase like 2b)
- kndc1 (kinase non-catalytic C-lobe domain containing 1)
- clcf1 (cardiotrophin like cytokine factor 1)
- dscamb (DS cell adhesion molecule b)
- clstn1 (calsyntenin 1)
- metrn (meteorin, glial cell differentiation regulator)
- camk2g1 (calcium/calmodulin dependent protein kinase II gamma 1)
- lzts3a (leucine zipper, putative tumor suppressor family member 3a)
- rapgef1a (Rap guanine nucleotide exchange factor (GEF) 1a)
- gsk3bb (glycogen synthase kinase 3 beta, genome duplicate b)
- cdc42ep4b (CDC42 effector protein 4b)
- fignl2 (fidgetin like 2)
- arhgap33 (Rho GTPase activating protein 33)
- mxra5a (matrix-remodelling associated 5a)
- sox2 (SRY-box transcription factor 2)
- spast (spastin)
- usp8 (ubiquitin specific peptidase 8)
- l1cama (L1 cell adhesion molecule, paralog a)
- ripor2 (RHO family interacting cell polarization regulator 2)
- rbpms2a (RNA binding protein, mRNA processing factor 2a)
- zgc:162872 (zgc:162872)
- rabl3 (RAB, member of RAS oncogene family-like 3)
- grk5l (G protein-coupled receptor kinase 5 like)
- sarm1 (sterile alpha and TIR motif containing 1)
- vax2 (ventral anterior homeobox 2)
- kif26ab (kinesin family member 26Ab)
- rapgef1b (Rap guanine nucleotide exchange factor (GEF) 1b)
- caprin2 (caprin family member 2)
- tulp1a (TUB like protein 1a)
- chodl (chondrolectin)
- abl2 (ABL proto-oncogene 2, non-receptor tyrosine kinase)
- twf2b (twinfilin actin-binding protein 2b)
- ulk2 (unc-51 like autophagy activating kinase 2)
- cntrob (centrobin, centriole duplication and spindle assembly protein)
- ift74 (intraflagellar transport 74)
- srp54 (signal recognition particle 54)
- gsk3ba (glycogen synthase kinase 3 beta, genome duplicate a)
- atoh7 (atonal bHLH transcription factor 7)
- cep290 (centrosomal protein 290)
- cisha (cytokine inducible SH2 containing protein a)
- epha4a (eph receptor A4a)
- plxnb1a (plexin b1a)
- lrrc4cb (leucine rich repeat containing 4C, genome duplicate b)
- man1a2 (mannosidase, alpha, class 1A, member 2)
- plxnc1 (plexin C1)
- casp9 (caspase 9, apoptosis-related cysteine peptidase)
- snap29 (synaptosome associated protein 29)
- dock11 (dedicator of cytokinesis 11)
- dip2ba (DIP2 acetate--CoA ligase B (putative)a)
- brk1 (BRICK1 subunit of SCAR/WAVE actin nucleating complex)
- bicd2b (BICD cargo adaptor 2b)
- l1camb (L1 cell adhesion molecule, paralog b)
- palm1b (paralemmin 1b)
- sh3yl1 (SH3 and SYLF domain containing 1)
- tiam1b (TIAM Rac1 associated GEF 1b)
- abcc4 (ATP binding cassette subfamily C member 4 (PEL blood group))
- tapt1b (transmembrane anterior posterior transformation 1b)
- cdc42ep1b (CDC42 effector protein 1b)
- arhgap32b (Rho GTPase activating protein 32b)
- odf2a (outer dense fiber of sperm tails 2a)
- dpysl3 (dihydropyrimidinase like 3)
- pak1 (p21 protein (Cdc42/Rac)-activated kinase 1)
- slit3 (slit homolog 3 (Drosophila))
- mycbp2 (MYC binding protein 2)
- bcl11ab (BCL11 transcription factor A b)
- tiam2b (TIAM Rac1 associated GEF 2b)
- obsl1b (obscurin like cytoskeletal adaptor 1b)
- eps8l3a (EPS8 signaling adaptor L3a)
- slc1a4 (solute carrier family 1 member 4)
- sipa1l1 (signal-induced proliferation-associated 1 like 1)
- mapk14a (mitogen-activated protein kinase 14a)
- arhgap32a (Rho GTPase activating protein 32a)
- hecw2b (HECT, C2 and WW domain containing E3 ubiquitin protein ligase 2b)
- sema3e (sema domain, immunoglobulin domain (Ig), short basic domain, secreted, (semaphorin) 3E)
- si:ch211-247j9.1 (si:ch211-247j9.1)
- inpp5e (inositol polyphosphate-5-phosphatase E)
- cdh2 (cadherin 2, type 1, N-cadherin (neuronal))
- tulp1b (TUB like protein 1b)
- ndel1b (nudE neurodevelopment protein 1-like 1b)
- lzts3b (leucine zipper, putative tumor suppressor family member 3b)
- arhgap44a (Rho GTPase activating protein 44a)
- rmc1 (regulator of MON1-CCZ1)
- eps8l3b (EPS8 signaling adaptor L3b)
- sez6a (seizure related 6 homolog a)
- zmynd10 (zinc finger, MYND-type containing 10)
- plxna3 (plexin A3)
- abitram (actin binding transcription modulator)
- ezrb (ezrin b)
- efhc2 (EF-hand domain containing 2)
- gan (gigaxonin)
- epha4b (eph receptor A4b)
- vax1 (ventral anterior homeobox 1)
- hecw1b (HECT, C2 and WW domain containing E3 ubiquitin protein ligase 1b)
- tncb (tenascin Cb)
- tenm3 (teneurin transmembrane protein 3)
- rab11fip3 (RAB11 family interacting protein 3 (class II))
- best1 (bestrophin 1)
- arhgap35b (Rho GTPase activating protein 35b)
- cdc42ep5 (CDC42 effector protein 5)
- minar1 (membrane integral NOTCH2 associated receptor 1)
- pik3ca (phosphatidylinositol-4,5-bisphosphate 3-kinase, catalytic subunit alpha)
- reep1 (receptor accessory protein 1)
- odf2b (outer dense fiber of sperm tails 2b)
- plxnb3 (plexin B3)
- pard3ab (par-3 family cell polarity regulator alpha, b)
- atp6ap1b (ATPase H+ transporting accessory protein 1b)
- usp48 (ubiquitin specific peptidase 48)
- lzts1 (leucine zipper, putative tumor suppressor 1)
- sfpq (splicing factor proline/glutamine-rich)
- ppp1r35 (protein phosphatase 1, regulatory subunit 35)
- palm1a (paralemmin 1a)
- stk24b (serine/threonine kinase 24b (STE20 homolog, yeast))
- arhgap24 (Rho GTPase activating protein 24)
- selenow2b (selenoprotein W, 2b)
- sbf1 (SET binding factor 1)
- entr1 (endosome associated trafficking regulator 1)
- ogg1 (8-oxoguanine DNA glycosylase)

Identifier: GO:0120035
Parent terms: is a regulation of cell projection organization
Regulates: regulates plasma membrane bounded cell projection organization
Child terms with annotated genes: regulation of neuron projection development (93); regulation of plasma membrane bounded cell projection assembly (44); regulation of lamellipodium organization (3)
